Organism: Caenorhabditis elegans
Source: Alliance of Genome Resources curated wild-type expression

Genes expressed here (14):
- unc-40 (Netrin receptor unc-40): (Nematoda Life Stage, in situ reporter) PMID:8861903
- cor-1 (Coronin-like protein cor-1): (Nematoda Life Stage, in situ reporter) PMID:23784779
- lin-32 (Protein lin-32): (Nematoda Life Stage, in situ reporter) PMID:24589937
- ceh-20 (Homeobox protein ceh-20): (Nematoda Life Stage, in situ reporter) PMID:15750187
- pry-1 (Axin-like protein pry-1): (Nematoda Life Stage, in situ reporter) PMID:12023307
- mom-5 (Protein mom-5): (Nematoda Life Stage, RNA in situ) PMID:25373777
- ani-1 (Anillin-like protein 1): (Nematoda Life Stage, in situ reporter) PMID:25843030
- mig-2 (Ras-related C3 botulinum toxin substrate 1;Signal recognition particle protein): (Nematoda Life Stage, in situ reporter) PMID:9298900
- egl-46 (Transcription factor egl-46): (Nematoda Life Stage, in situ reporter) PMID:11274062
- pig-1 (Maternal embryonic leucine zipper kinase): (Nematoda Life Stage, in situ reporter) PMID:16774992
- toe-2 (Target of ERK kinase mpk-1): (Nematoda Life Stage, in situ reporter) PMID:24961802
- cam-1 (Tyrosine-protein kinase receptor cam-1): (Nematoda Life Stage, in situ reporter) PMID:10476968; (Nematoda Life Stage, RNA in situ) PMID:25373777
- mab-5 (Homeobox protein mab-5): (Nematoda Life Stage, in situ reporter) PMID:1346230
- vang-1 (Vang-like protein): (Nematoda Life Stage, RNA in situ) PMID:30532125

Structure: QL.p
post-embryonic cell of pedigree QL.p
Identifier: WBbt:0007276
Parent terms: is a post-embryonic cell
